Phenotype: abnormal triglyceride level
Species: Rattus norvegicus
Database: Rat Genome Database, Mammalian Phenotype annotations
Description: any anomaly in the concentration of triglyceride, a glycerol esterified at each of its three hydroxyl groups by a fatty acid; triglyceride is an important molecule for storage of fatty acids in adipose tissue
Identifier: MP:0000187
Synonyms: abnormal triacylglycerol level
Parent terms: is a abnormal lipid level
Child terms with annotated genes: increased triglyceride level (12); decreased triglyceride level (6); abnormal circulating triglyceride level (12); abnormal liver triglyceride level (8)

Genes whose perturbation gives this phenotype (1):
- Srebf1 (sterol regulatory element binding transcription factor 1): PMID:16772326

Further genes annotated to more specific terms (18):
Angptl8, Atp7b, Bscl2, Cfb, Cyp2j4, Dpp4, Gck, Gja8, Glp1r, Htr7, Ldlr, Lep, Lepr, Lrrk2, Mc4r, Nr4a1, Pparg, Zbtb16
